Organism: Homo sapiens
Source: miEAA, miRTarBase mature

microRNAs (10):
hsa-miR-4696, hsa-miR-4733-3p, hsa-miR-455-3p, hsa-miR-1226-3p, hsa-miR-26b-5p, hsa-miR-488-5p, hsa-miR-125b-2-3p, hsa-miR-5588-3p, hsa-miR-662, hsa-miR-4433a-5p

microRNA set: NDUFS7
